# translation (GO:0006412)

Organism: Caenorhabditis elegans
Source: WormEnrichr library GO Biological Process AutoRIF
Set type: genes linked to the term through PubMed papers that mention both

Genes (41):
act-2, alkb-8, asp-6, C53H9.2, cgh-1, chhy-1, cpl-1, daf-16, dhcr-24, edc-3, egl-3, egl-45, flp-21, fog-2, gld-1, glh-1, gspd-1, gtbp-1, idh-1, idhg-1, ife-2, ifg-1, lig-4, mex-3, nas-37,
nhr-1, nlp-8, pab-1, pdi-2, puf-8, pyr-1, rml-5, skn-1, smo-1, ssu-1, tra-2, ulp-1, vep-1, W09C3.4, Y47G6A.18, Y47G6A.19
